regulatory ncRNA-mediated gene silencing
Candida parapsilosis CDC317, Gene Ontology annotations

A process in which an regulatory non-coding RNA molecule reduces expression of target genes. This can occur pre-transcriptionally by assembly of heterochromatin and prevention of transcription or co- or post-transcriptionally by targeting RNAs for degradation or by interfering with splicing or translation. This process starts once the inhibitory RNA molecule has been transcribed, and includes processing of the RNA such as cleavage, modifications, transport from the nucleus to the cytoplasm, loading onto the RISC complex, and the effect on transcription or translation.

Identifier: GO:0031047
Synonyms: RNA-dependent gene silencing
Parent terms: is a negative regulation of gene expression
Child terms with annotated genes: regulatory ncRNA-mediated heterochromatin formation (5)
Aspect: biological process
Evidence codes: IEA electronic annotation

Genes annotated directly (1):
- CPAR2_404270 (uncharacterized protein): acts upstream of or within, IEA

Further genes annotated to more specific terms (5):
- CPAR2_601400 (deubiquitination module subunit)
- HSP90 (Hsp90 family chaperone)
- YDJ1 (type I HSP40 co-chaperone)
- CPAR2_109360 (DNA-directed RNA polymerase II subunit RPB2)
- POL2 (DNA polymerase epsilon catalytic subunit)
